# positive regulation of DNA repair

Organism: Candida parapsilosis CDC317
Source: Gene Ontology annotations
Aspect: biological process
Evidence codes: IEA electronic annotation

Any process that activates or increases the frequency, rate or extent of DNA repair.

Genes annotated directly (2):
- CDC7 (serine/threonine protein kinase): acts upstream of or within, IEA
- DBF4 (protein serine/threonine kinase activating protein): acts upstream of or within, IEA

Identifier: GO:0045739
Synonyms: up regulation of DNA repair; up-regulation of DNA repair; upregulation of DNA repair
Parent terms: is a regulation of DNA repair; is a positive regulation of response to stimulus; is a positive regulation of DNA metabolic process
Regulates: positively regulates DNA repair
